GO term: germ plasm mRNA localization
Species: Drosophila melanogaster
Database: Gene Ontology annotations
Description: Any process in which mRNA is transported to, or maintained in, the germ plasm.
Identifier: GO:0019094
Synonyms: establishment and maintenance of germ plasm mRNA localization; germ plasm mRNA localisation
Parent terms: is a germ plasm RNA localization; is a intracellular mRNA localization involved in anterior/posterior axis specification
Child terms with annotated genes: germ plasm oskar mRNA localization (27); maintenance of germ plasm mRNA location (2); establishment of germ plasm mRNA localization (1)
Aspect: biological process
Evidence codes: IMP mutant phenotype; TAS traceable author statement

Genes annotated directly (7):
- fs(1)K10 (female sterile (1) K10): involved in, IMP PMID:15385627
- Hsp83 (Heat shock protein 83): involved in, IMP PMID:17565952
- lost (lost): involved in, IMP PMID:21752933
- Mer (Merlin): involved in, IMP PMID:15385627
- osk (oskar): involved in, TAS PMID:12655640
- sqd (squid): involved in, IMP PMID:15385627
- swa (swallow): involved in, IMP PMID:7681599

Further genes annotated to more specific terms (26):
- DCTN2-p50 (Dynactin 2, p50 subunit)
- aub (aubergine)
- exu (exuperantia)
- tsu (tsunagi)
- Pat1 (Protein interacting with APP tail-1)
- DCP1 (Decapping protein 1)
- glo (glorund)
- Rab6 (Rab6)
- spir (spire)
- orb (oo18 RNA-binding protein)
- egl (egalitarian)
- Hrb27C (Heterogeneous nuclear ribonucleoprotein at 27C)
- mago (mago nashi)
- par-1 (par-1)
- rump (rumpelstiltskin)
- DCP2 (Decapping protein 2)
- Ge-1 (Ge-1)
- btz (barentsz)
- CG7483 (uncharacterized protein)
- capu (cappuccino)
- SmD3 (Small ribonucleoprotein particle protein SmD3)
- Rbsn-5 (Rabenosyn-5)
- Khc (Kinesin heavy chain)
- chic (chickadee)
- Tm1 (Tropomyosin 1)
- Chc (Clathrin heavy chain)
